# ventricular arrhythmias due to cardiac ryanodine receptor calcium release deficiency syndrome

Organism: Homo sapiens
Source: GenCC gene-disease validity submissions

Genes (1):
- RYR2 (ryanodine receptor 2): supportive (autosomal dominant, Orphanet) PMID:33536282 PMID:38900490

Identifier: MONDO:0020745
